PD227331
Homo sapiens, Probes & Drugs

Targets (5):
- ALDH1A1 (aldehyde dehydrogenase 1 family member A1): biochemical pActivity 4.75
- ALOX15 (arachidonate 15-lipoxygenase): biochemical pActivity 5.4
- HSD17B10 (hydroxysteroid 17-beta dehydrogenase 10): biochemical pActivity 5.0
- SMN1 (survival of motor neuron 1, telomeric): biochemical pActivity 4.45
- TAAR1 (trace amine associated receptor 1): cellular pActivity 5.79
